microRNA set: negative regulation of extracellular matrix constituent secretion
Species: Homo sapiens
Database: miEAA, miRPathDB GO Biological process mature

microRNAs (1):
- hsa-miR-34a-5p
